# NCIH1876 LUNG

Organism: Homo sapiens
Source: Enrichr library Cancer Cell Line Encyclopedia
Set type: genes highly expressed in a cancer cell line relative to other lines
Resource: https://portals.broadinstitute.org/ccle/home

Genes (260):
ACADL, ADAM1A, ADRA2A, AFDN, AGPAT4, AGPAT4-IT1, ALKAL2, ANKRD18A, ANKRD45, AP3B2, ARHGEF26, ARL9, ARMCX4, ASCL1, ASH1L, ASTN2, ASXL3, ATCAY, BARX1, BCL11B, BEST3, BLZF1, BOC, BRD3, BRWD3,
BSN, CACNA1A, CACNA1B, CACNB2, CAMSAP1, CCDC171, CCDC39, CCP110, CDKN1C, CELF4, CELSR3, CFAP44, CHL1, CHODL, CLSTN2, CLXN, CNKSR2, CNTLN, CNTN3, COL21A1, COL9A2, COLCA1, CPLANE1, CPNE4, CRHBP,
CTNND2, CUX2, CYYR1, DBIL5P2, DCAF12L2, DCHS1, DCX, DDX5, DEUP1, DLK1, DLL4, DLX5, DLX6, DOK6, DRAXIN, DSCAM, DYNLRB2, EBF3, ELAVL3, ELAVL4, FAM131B, FBLL1, FBXO21, FGF9, FGFBP2,
FLJ22184, FLJ33996, FRAS1, FSIP2, FUT9, FXYD6, GAD2, GATAD2B, GHRH, GLT1D1, GTF2H5, HCN3, HDAC2, HMX2, HTR2C, IGSF9, INSM1, INTS3, IQCN, IRX1, ISL1, KAT6A, KCNA1, KCNH8, KCNT2,
KDM5A, KLF3-AS1, KLHL1, KRT40, KRTAP3-1, KRTAP3-2, L1TD1, L3MBTL4, LHX3, LINC00242, LINC00685, LINC01551, LOC100128640, LOC100128788, LOC100130357, LOC100147773, LOC100294362, LOC100379224, LOC100506075, LOC100506312, LOC100506816, LOC100507353, LOC147670, LOC283481, LOC285084,
LOC286467, LOC338651, LOC440173, LOC646808, LRRC4C, LRTM3, MAF, MAGEE1, MAGEE2, MAGEL2, MBNL3, MEX3A, MIAT, MPPED1, MTCL3, MTURN, MYCL, MYO3A, NEXMIF, NIPBL, NNAT, NOL4, NTF3, ONECUT2, PABPC4L,
PABPC5, PACRG, PCDH17, PCDH19, PCDH8, PCDHA9, PCDHB15, PCDHB9, PCP4, PCSK1, PENK, PJVK, PLEKHG4B, POGK, POGZ, POU2AF3, POU2F1, PPFIA2, PPM1D, PRR18, PRRC2C, PTPRO, PUM1, PYGO2, RAB14,
RAB9B, RAI2, RALYL, RASGEF1B, RCAN2, RIMBP2, RIT1, RLF, RNF217-AS1, RP1-177G6.2, RPRM, RPS6KA6, RSPH3, RSPO2, SAXO6, SCAI, SCN1A, SH3GL2, SIX4, SLC35E2A, SLC7A3, SLITRK4, SMAD9, SNAP91, SNAPC4,
SNCAIP, SNHG28, SOX1, SOX11, SPMIP6, SRRM4, ST6GAL2, STOX1, STXBP5L, SUCO, SYCP2L, SYN2, SYT14, TAFA1, TAGLN3, TAL2, TBX19, TCEAL2, TCEAL7, TCERG1L, TDRD6, TFAP2B, TMEM35A, TMEM74, TOPORS,
TRAF3IP2-AS1, TRO, TSC1, TSPYL4, TULP4, UBE2QL1, UNK, USP6, VANGL2, WDFY3-AS2, WNK3, WTAP, ZBTB33, ZBTB6, ZBTB8B, ZFP14, ZFP37, ZIC3, ZIC5, ZMAT1, ZMAT4, ZMYM2, ZNF135, ZNF189, ZNF234,
ZNF345, ZNF347, ZNF483, ZNF536, ZNF606, ZNF660, ZNF662, ZNF793, ZXDA, ZXDC
